# Motor Cortex-subclass-oligodendrocyte

Organism: Homo sapiens
Source: Enrichr library Azimuth 2023
Set type: marker genes of a cell type
Resource: https://azimuth.hubmapconsortium.org/

Genes (9):
- CTNNA3 (catenin alpha 3)
- ENPP2 (ectonucleotide pyrophosphatase/phosphodiesterase 2)
- MBP (myelin basic protein)
- MOBP (myelin associated oligodendrocyte basic protein)
- NCKAP5 (NCK associated protein 5)
- QKI (QKI, KH domain containing RNA binding)
- RNF220 (ring finger protein 220)
- SLC44A1 (solute carrier family 44 member 1)
- ST18 (ST18 C2H2C-type zinc finger transcription factor)
